# virion assembly

Organism: Homo sapiens
Source: Gene Ontology annotations
Aspect: biological process
Evidence codes: IEA electronic annotation; IGI genetic interaction; IMP mutant phenotype

A late phase of the viral life cycle during which all the components necessary for the formation of a mature virion collect at a particular site in the cell and the basic structure of the virus particle is formed.

Genes annotated directly (9):
- APOE (apolipoprotein E): involved in, IMP PMID:25122793
- BICD1 (BICD cargo adaptor 1): involved in, IMP PMID:20089649
- RAB1A (RAB1A, member RAS oncogene family): involved in, IGI with RAB1B in interaction with taxon 10298 PMID:21680502; IMP in interaction with taxon 10298 PMID:21680502; IEA
- RAB1B (RAB1B, member RAS oncogene family): involved in, IGI with RAB1A in interaction with taxon 10298 PMID:21680502
- RAB1C (RAB1C, member RAS oncogene family (pseudogene)): involved in, IEA
- RAB43 (RAB43, member RAS oncogene family): involved in, IMP in interaction with taxon 10298 PMID:21680502
- SPCS1 (signal peptidase complex subunit 1): involved in, IMP PMID:24009510; IMP PMID:29593046
- TBC1D20 (TBC1 domain family member 20): involved in, IMP in interaction with taxon 10298 PMID:21680502
- USP6NL (USP6 N-terminal like): involved in, IMP in interaction with taxon 10298 PMID:21680502

Shown not to apply (1):
- RAB1B : involved in, IMP in interaction with taxon 10298 PMID:21680502

Further genes annotated to more specific terms (27):
CHMP1A, CHMP1B, CHMP2A, CHMP2B, CHMP3, CHMP4A, CHMP4B, CHMP4BP1, CHMP4C, CHMP5, CHMP6, CHMP7, DDX6, LRSAM1, MVB12A, MVB12B, NEDD4, PC, PDCD6IP, TSG101, VPS28, VPS37A, VPS37B, VPS37C, VPS37D,
VPS4A, VPS4B

Identifier: GO:0019068
Synonyms: viral assembly; viral particle assembly; virion assembly and maintenance; virion organization; virus assembly; virus particle assembly
Parent terms: is a viral process; part of viral life cycle
Child terms with annotated genes: viral genome packaging (2); viral budding (25)
